ey (eyeless)
Drosophila melanogaster, TFLink, small- and large-scale evidence

Targets (116):
- Boot (Bootlegger)
- PyK (Pyruvate kinase)
- Tina-1 (Troponin C-akin-1)
- mRpL23 (mitochondrial ribosomal protein L23)
- CG7099 (uncharacterized protein)
- CG17294 (uncharacterized protein)
- Pex11
- Gyg (Glycogenin)
- Pss (Phosphatidylserine synthase)
- Tsp42El (Tetraspanin 42El)
- CG13501 (uncharacterized protein)
- Rme-8 (Receptor mediated endocytosis 8)
- Keap1 (Keap1)
- fok (fledgling of Klp38B)
- Reps (RALBP1 associated Eps domain containing)
- p8
- mRpL20 (mitochondrial ribosomal protein L20)
- wnd (wallenda)
- PIG-F (Phosphatidylinositol glycan anchor biosynthesis class F)
- CG10804 (uncharacterized protein)
- CG13390 (uncharacterized protein)
- CG43658 (uncharacterized protein)
- PlexA (Plexin A)
- RpS3A (Ribosomal protein S3A)
- Pyroxd1 (Pyridine nucleotide-disulfide oxidoreductase domain 1)
- CG9480
- Setx (Senataxin)
- HmgZ (HMG protein Z)
- moody (moody)
- CHES-1-like (Checkpoint suppressor 1-like)
- CG1602 (uncharacterized protein)
- eIF3c (eukaryotic translation initiation factor 3 subunit c)
- Mcm2 (Minichromosome maintenance 2)
- PIG-G (Phosphatidylinositol glycan anchor biosynthesis class G)
- CG5611 (uncharacterized protein)
- CHES-1-like-RB
- shf (shifted)
- Sk2 (Sphingosine kinase 2)
- Gcn5 (Gcn5 acetyltransferase)
- Rnf11 (Ring finger protein 11)
- Rrp40 (Ribosomal RNA processing 40)
- CG7183 (uncharacterized protein)
- Sf3b6 (Splicing factor 3b subunit 6)
- nrv1 (nervana 1)
- CG44245 (uncharacterized protein)
- CG7369 (uncharacterized protein)
- CG8132 (uncharacterized protein)
- TfIIA-L (Transcription factor IIA L)
- Rme-8-RA
- dpp (decapentaplegic)
- Fkbp14 (FK506-binding protein 14)
- mRpL41 (mitochondrial ribosomal protein L41)
- bbx (bobby sox)
- ver (verrocchio)
- Icmt (Isoprenylcysteine carboxyl methyltransferase)
- Arl1 (ADP ribosylation factor-like 1)
- Zip102B (Zinc/iron regulated transporter-related protein 102B)
- l(3)04053 (lethal (3) 04053)
- Ent2 (Equilibrative nucleoside transporter 2)
- CG8320 (uncharacterized protein)
- Mtl (Mig-2-like)
- Hmt4-20 (Histone methyltransferase 4-20)
- Gapdh2 (Glyceraldehyde 3 phosphate dehydrogenase 2)
- so (sine oculis)
- ato (atonal)
- CHMP2B (Charged multivesicular body protein 2b)
- VhaPPA1-1 (Vacuolar H[+] ATPase PPA1 subunit 1)
- Glycogenin-RB
- bbg-RC
- bbg (big bang)
- Tcs5 (Threonyl-carbamoyl synthesis 5)
- cu (curled)
- mus301 (mutagen-sensitive 301)
- CG2608 (uncharacterized protein)
- CG8079 (uncharacterized protein)
- Optix (optix)
- CG18549 (uncharacterized protein)
- Ing5 (Inhibitor of growth family member 5)
- Trmt6 (tRNA methyltransferase 6 non-catalytic subunit)
- CG10802 (uncharacterized protein)
- Tnpo (Transportin)
- chn (charlatan)
- chif (chiffon)
- pll (pelle)
- l(2)gd1 (lethal (2) giant discs 1)
- PAN3 (Poly(A) specific ribonuclease subunit PAN3)
- IntS11 (Integrator 11)
- CG16751
- phr6-4 ((6-4)-photolyase)
- CG10602 (uncharacterized protein)
- Asator (asator)
- bin3 (bicoid-interacting protein 3)
- fws (four way stop)
- papi (papi)
- SkpA (SKP1-related A)
- brat (brain tumor)
- RpL34b (Ribosomal protein L34b)
- Gyc76C (Guanylyl cyclase at 76C)
- TRAM (TRAM)
- CG10747 (uncharacterized protein)
- Wdr24 (WD repeat domain 24)
- CG13390-RA
- Sptr (Sepiapterin reductase)
- eya (eyes absent)
- plexA-RB
- CG3009 (uncharacterized protein)
- CCHa1-R (CCHamide-1 receptor)
- Lon (Lon protease)
- brm (brahma)
- RPA1 (Replication protein A1)
- sdk (sidekick)
- CHES-1-like-RA
- drn (doctor no)
- ey (eyeless)
- Eno (Enolase)
- Pgant1 (Polypeptide N-Acetylgalactosaminyltransferase 1)
